ZNF668 (zinc finger protein 668)
Homo sapiens, ChIP-Atlas target genes

Method: ChIP-seq peaks within 1 kb of the transcription start site, averaged over public experiments; at most 1,000 genes are listed

Genes ranked by mean peak score (1000):
NPAS4, OPLAH, SRSF6, UBE2S, LEMD2, OAZ1, H2AX, HERPUD1, PRDX1, C19orf48P, ZNF595, BRD2, H1-4, NDUFAB1, SRSF2, MFSD11, RPS12, RPLP1, USP31, TOR1A, H1-2, SKP1, SIRT4, MKNK2, P4HA1,
SFPQ, ZNF615, RPL3, C1orf174, DNAJB4, RPL36, EGR1, POLR2J3, IER5, THRB, HNRNPH1, MTHFD2, CIRBP, SRSF7, TBC1D17, AKT1S1, MAT2A, NUP214, STRIP1, NAPEPLD, WDR74, CXXC1, RPS3A, MRPS18B, UQCRH,
LRRC41, PSMD5, CLPX, ZFP37, KCNK5, TOB1, CSKMT, C11orf98, SOD1, RPLP0, TUBB4B, DENR, SEC24C, H4C12, H4C11, TXNDC15, ZNF649, DNAJA1, APTX, RPL12, LRSAM1, JUNB, EIF1, FUS, HTR5A,
HMGCS1, KLF6, ADARB1, CCDC124, NXF1, PABPC4, DYNC2I2, NABP1, VPS35L, DHX40, RPS5, HMGA1, ATF4, PTBP1, TUBA1C, RRM2, TUFT1, XPO6, TFRC, FAM53C, CDC25C, CSRNP2, H3-3B, SAR1B, TUBB2A,
CCNL1, TENT5C, ACTB, GLUL, POLR2J2, MRPL40, HIRA, RPL10, TAF15, TOP3B, P4HB, DDX5, RPL5, GAPDH, PPIA, FTL, ZBTB4, POLR2A, BPHL, UBC, ARL6IP1, GTF2H2C_2, GTF2H2C, ZBED5, SLC38A2,
HNRNPAB, CALR, GTF2H2, LSM10, GTF2A1, IQSEC3, NR3C1, MTRFR, HSPA5, AFF1, H2AC19, H2AC18, NELFA, NAGLU, KIF15, KIAA1143, ENO1, TPI1, VDAC2, FTH1, RPL13, TRA2B, XKR7, SLC25A4, EIF4A2,
STMP1, H3C15, H3C14, NET1, SRSF3, UBE2L3, BTG1, PRAME, PABPC1, RPS3, MAP1LC3B, FBXO31, CALM1, DNAJB1, HNRNPDL, ENOPH1, ZCCHC7, POLR3E, PCBP2, TMSB4X, LZTR1, AMD1, DUSP1, PBLD, HSP90AA1,
HNRNPH3, COMT, FSCN1, JUND, IFRD1, POLR2J, ATF3, SPDYC, SLC8B1, UBE3C, ZCWPW1, MEPCE, DDIT4, FOS, TRA2A, TUBA1B, LRRC37A3, ZNF484, JPT1, HSPA9, HSPA1B, ZSCAN31, EIF2D, SUMO3, H2BC11,
H2AC11, RNF19B, XBP1, BZW2, ANKMY2, MORF4L1, KBTBD2, RPL13A, B2M, PNRC2, CTNNB1, TTI2, E2F3, H4C15, H4C14, SDF4, B3GALT6, RPL22L1, MYLIP, HNRNPA2B1, CBX3, VPS29, SESN2, RAD9B, NASP,
CSE1L, H1-10, NDUFS7, TBX6, ZNF124, RPS23, ATP6AP1L, TRIM28, SLC20A1, HIC2, SLC30A6, RPS16, SREBF1, RPS19, EEF2, STYXL1, ICE2, PCIF1, MACO1, FOSL1, MKLN1, THUMPD3, POR, KIAA1586, TGOLN2,
TAS1R1, NOL9, NUP133, NPM1, BCL2L13, ARL15, CRKL, MARCHF7, TSLIG1, RBBP4, ENOSF1, POLR3D, MTRNR2L2, MAPK1, CREG1, H2BC12, H2AC12, TAF4B, LSR, CD81, NFKBIZ, FEM1A, AHCTF1, H3C4, H2BC7,
H2AC7, DYNLL1, GARS1, PTMA, SLC3A2, SLC25A5, CCDC167, RPS28, NDUFA7, ERAP1, DDX19A, RPL8, NUDT4, YWHAQ, TUBGCP5, NR1H3, FBXO38, ACP2, PPIL2, DDX19B, AARS1, DYNLT2, SLC39A10, ERMARD, UTP11,
MTRNR2L8, PRKCSH, MRPL39, ODAD3, RPS2, TTC32, SRSF10, BAGE4, BAGE3, BAGE, TMEM68, TGS1, RBM25, CANX, CCNG1, RPL35, DNPH1, ARPC5L, GP1BB, SIRT1, ODC1, NRF1, MPND, RPS10-NUDT3, RPS10,
PEX3, ADAT2, USP48, THAP7, SERPINB9, GDF15, CALM2, GET4, RPS20, MED15, TMEM267, IARS1, ZNF74, RPLP2, GPX4, EZH2, KATNBL1, KRT18, TPGS1, H2BC17, H2AC17, PLK3, HAPSTR1, SPEN, PNPLA2,
HERC1, COMMD1, CCT4, BCLAF1, WDR1, DDX1, EIF4A1, NRBF2, COQ9, CIAPIN1, ZNF143, RPL27A, COX18, DDX3X, ARF3, SPATC1L, SLC1A5, ATP5MF-PTCD1, ATP5MF, ZNF839, ECH1, CNNM2, CDK5RAP2, EIF4A3, CTSC,
CPEB4, PPIF, MAPK1IP1L, EHD1, SLC16A1, PSMG1, ARRDC3, DCAF10, BTG3, NKIRAS2, DNAJC7, CEP350, STX18, MTRNR2L9, MCU, CXCL3, SERBP1, SARAF, C12orf57, NOCT, VCL, TOB2, PIGW, MYO19, EIF4G2,
LRP6, H2AZ1, DOLPP1, TYW2, TARDBP, STXBP3, DGCR8, BCORL1, FAM133B, MRTO4, EMC1, NCOA7, LRIF1, CHCHD10, ZC3H12A, SBDS, CXCL2, PNP, AKR1A1, ZNF574, CPLX2, IVNS1ABP, DR1, SGK1, LUC7L3,
WASHC2C, UBE2V2, TATDN3, SOD2, PRKAG1, NSL1, TNFSF9, MED25, MATR3, ZNF487, VSIR, SOCS1, SRCAP, LOC730183, NMNAT1, LZIC, ZNF24, FASTKD4, SUPT3H, SAV1, MRPL20, ARID1A, SLC39A3, NOTCH2NLB, H2BC15,
H2AC15, HPCA, LIN9, APLP2, STXBP4, RPS6, COX11, TMEM41A, TMEM222, RRP1B, HSF2BP, PTDSS1, MTERF3, CD55, ZNG1F, ZNG1E, ZNG1C, RAB7A, TCERG1, POMZP3, LONP1, ID2, CATSPERD, TCP11L1, PTGER3,
KIAA1958, EEF1AKMT4-ECE2, EEF1AKMT4, HSDL2-AS1, ALG3, OSBPL3, METTL26, FARSA, SEC13, SDF2L1, RETSAT, GTF2H3, EIF2B1, GORASP2, AZIN1, SNRNP35, TCP1, MRPL18, SETD9, DCAF8, PDCD6IP, ADAMTS3, SUPT5H, RPL10A, RFWD3,
HNRNPD, RBM12, CPNE1, TOE1, MUTYH, GTF2B, SLX9, EEF1A1, ZER1, SMG5, DAXX, UBR4, ISCA1, BTBD10, ADNP, TARBP2, SHLD1, HUS1, HNRNPUL1, TTC4, TMSB10, TIGD5, SETD5, NUP42, EEF1D,
ZNF391, UBE2Q1, ZNF432, ST7L, RNF6, IMP4, EPHA10, VMA22, CAPZA1, PPP4R3B, PDK1, LDHA, AGK, BAIAP2, SFSWAP, TRUB2, THAP4, COQ4, ATG4B, CDK11A, UFD1, UBE2Z, CDC45, ALDOA, ZNF343,
TSEN15, ASL, STK40, NACA, DDX42, CCDC47, ZNF770, USP47, HSP90AB1, SLC38A10, REPS1, MFF, ZNF425, ZNF398, RPL19, PUM1, MED23, GART, SRSF1, SNRPD1, SCAND1, KHDC4, KCTD5, ECI1, H4C5,
ATP5F1B, NOL11, GAGE2C, GAGE2B, GAGE2A, TAF12, SSU72, NOTCH2NLA, RPL18A, PIK3R3, BAX, DDX17, CHAC1, RFC5, EIF1B, CSNK1A1, CD2AP, BRIX1, TRPC4AP, TRIM27, TOMM20, LRPPRC, PGBD4, GEMIN7, EMC7,
TADA3, ARPC4-TTLL3, ARPC4, NOTCH2, MAK16, EPC2, SDC4, RPL28, RHEB, NUFIP2, CKS2, BANP, TMEM242, PGP, MRPL21, IGHMBP2, HNRNPM, RUNX1, PGRMC1, NOP14, GRK4, ANXA5, LUC7L2, TMEM209, SEC14L1,
NSUN4, WASL, NCOA5, ERN1, KANSL2, ZNFX1, H2BC21, H2AC21, H2AC20, CHFR, UBIAD1, SLC25A16, IBA57, DDX6, ATOX1, SOCS3, SERPINB1, ZKSCAN1, SPHK2, CARD8, MAN2C1, CDK11B, ZC3H6, ETFA, ZNF397,
ANO10, ABHD5, TJAP1, LATS1, HEXIM2, WASHC2A, HEATR5A, BROX, AIDA, UAP1, RLF, KHSRP, RIMOC1, ANXA11, TRMT2A, SNX5, RANBP1, MGME1, TRNT1, SNAI1, ADK, GTF3C6, WTAP, PSMA5, MECR,
MCL1, EIF4G1, ACSL3, ALG1, YWHAG, MCOLN1, ZNF524, WDR70, SLC7A5, RABGEF1, PRR14, MTMR2, ILF3, FIZ1, SDCBP, RBMX, MAPK6, ZMPSTE24, ZAP70, USE1, ORC5, RTL10, GNB1L, ZNF300, TSPAN4,
TEX10, POLR2L, HLCS, H3C13, ASH1L, EIF3J, BRK1, GABRE, DMAP1, CYCS, UCHL5, RPS8, RO60, PARK7, TAF7, GLO1, CLTC, VAMP7, PLPBP, METTL8, LRRC59, KDM3A, DCAF17, CEBPB, TNPO1,
PPIH, LARP4, BSG, RPL23A, RCC1, GGNBP2, ARID4A, ALDOC, UBE2D2, TAOK1, SMIM19, SLC20A2, MYH7B, GSS, DPY19L4, PPDPF, NRIP3, NAA60, KANSL3, HSPA8, WSB1, TAMM41, NFE2L2, GADD45A, BPTF,
BCAR3, TADA1, MRPS15, SLC71A1, FAM3C, TANGO6, SLC24A1, RBBP5, POLDIP3, IREB2, INTS14, CENPS-CORT, CENPS, CENPC, BACH1, ZNF614, PCNA, HNRNPR, DNAH14, THADA, ST3GAL3, MTF2, KIF21A, ACYP2, TOMM22,
SUB1, L1CAM, ZNF621, SFT2D2, KPNA4, STAG1, BMS1, YWHAE, UBALD2, MRPS7, KMT2C, GGA3, DRC4, CIZ1, RANBP2, H4C3, ELOB, ATP23, PPP4R3A, PARPBP, NUP37, CCN1, CCDC88A, SUMF1, SRP68,
CETN3, TIPIN, RNPS1, PAIP1, MRPL58, CITED2, YTHDF2, NDUFV3, RPL11, CYB561D1, WDR4, WDR27, SLTM, NRDC, NFYC, MPV17, C6orf120, WDR43, SPTAN1, GALC, CAVIN1, ZNF596, UBL7, PPP5D1P, HNRNPA3,
GNPAT, CALM3, FSAF1, AGO3, ZNF76, RBM34, DARS1, ZFAND5, UBE2D3, TAF9, SEC11A, RAD17, HNRNPF, H3-3A, DUS1L, ARIH1, AK6, UBAP2, TSFM, GMPS, YWHAH, SMARCD2, RPS27, MPHOSPH10, MCEE,
IPO8, FBXO4, DNAJB12, CASP2, PSMD3, CCT8, RPL14, PUF60, POLE3, DGCR2, CDC73, C9orf43, SNRNP70, SCAF8, POFUT1, PLAGL2, NCOR1, FANCA, EIF5, CCNC, TRIP11, TRIM24, RBMXL1, PRPSAP1, MORC3,
KYAT3, HNRNPC, CLK1, ADPGK, TES, RAB5A, PPM1F, MAPK8IP2, GSTP1, EFHB, AP3S2, THAP5, SUCLG2, NECAP2, FER, EZR, DNAJB9, DDX46, CYREN, CALU, AURKAIP1, ANXA2, TMA16, TEFM, NRARP,
KNTC1, KNSTRN, KAT5, GOLPH3, GAL, TTLL11, TMPO, RBM10, NSD2, NDUFB11, MRPS35, MRPL15, KPNA2, GID8, DIDO1, CRCP, MYO9B, HAUS8, CLCN7, CLCC1, NOTCH2NLC, BCR, TOMM40L, RAD23B, GPHRA,
DNA2, NDUFC2-KCTD14, NDUFC2, LIMS1, ELP6, SFT2D3, RPS27A, CLHC1, ZNF585A, PTGES3, PGAP2, NOB1, NCOA3, MICOS10-NBL1, MICOS10, ELK4, CFL1, VPS36, TMED9, SLC35B3, RPL37, RAD54L2, GTF2IRD2B, ETS2, EIF3D,
EIF2AK1, CYB5R4, SAP18, FSIP1, FOXJ3, CLK4, C2orf42, VEGFA, TATDN1, TAF3, NMU, NDUFB9, MKRN2, DAB2, C11orf24, TPBGL, EIF1AX, STX16, PIM2, LAMTOR1, FANCD2, CWC25, CSNK2A1, LRRC61, SACK1D,
EDC4, DELE1, CCNT1, ZBTB40, SRRT, QTRT1, MRPL48, MAP2K2, HSPB1, GGH, VARS1, RPS13, RBM14-RBM4, RBM14, PPP3CB, LASP1, ITGAV, HSPA6, ELOVL1, CCDC116, ZNF672, UQCC2, RINT1, MRPS33, KMT2E
